Organism: Mus musculus
Source: Gene Ontology annotations
Aspect: biological process
Evidence codes: IBA biological aspect of ancestor; IDA direct assay; IEA electronic annotation; IEP expression pattern; IGI genetic interaction; IMP mutant phenotype; ISO sequence orthology; ISS sequence or structural similarity; NAS non-traceable author statement; TAS traceable author statement

Genes annotated directly (182):
- Tnip2: involved in, IMP PMID:16633345; IBA
- Raet1c: acts upstream of or within, IDA (occurs in macrophage) PMID:14764662
- Pde4b: acts upstream of or within, IMP PMID:15585880
- Mir23b: acts upstream of or within, IDA PMID:18762567
- Malt1: involved in, IEP PMID:16831874
- Mir202: acts upstream of or within, IDA PMID:18762567
- Upf1: involved in, ISS
- Mir30b: acts upstream of or within, IDA PMID:18762567
- Mir433: acts upstream of or within, IDA PMID:21247879 | involved in, IEA
- Gbp3: involved in, IMP PMID:24715728
- Tnf: acts upstream of or within, IDA PMID:19047410; IDA PMID:20060382; IDA PMID:21606371 | involved in, IMP (occurs in bone marrow macrophage) PMID:29849090; ISO; IEA
- Mir7b: acts upstream of or within, IDA PMID:21247879
- Mir30c-2: acts upstream of or within, IDA PMID:18762567
- Cd86: acts upstream of or within, IDA PMID:19047410
- Mir511: acts upstream of or within, IDA PMID:22832163
- Bcl10: involved in, ISS; IEA
- Nfkbiz: involved in, IDA PMID:23547114; IMP PMID:27129283
- Il12b: acts upstream of or within, IDA PMID:18025219; IDA PMID:21606371
- Plscr4: involved in, IEP PMID:17590392
- Mir494: acts upstream of or within, IDA PMID:21247879
- Mir140: acts upstream of or within, IDA PMID:18762567
- Cxcl16: involved in, IDA PMID:11017100
- Mir672: acts upstream of or within, IDA PMID:21247879
- Mir107: acts upstream of or within, IDA PMID:18762567
- Ly96: involved in, IMP PMID:24380872; IBA; ISO
- Mir181a-1: acts upstream of or within, IDA PMID:18762567
- Mir125a: acts upstream of or within, IDA PMID:18762567
- Pde2a: involved in, IEP PMID:21571906
- Irf3: acts upstream of or within, IDA PMID:21606371
- Pabpn1: involved in, IMP PMID:22844456
- Mir323: acts upstream of or within, IDA PMID:21247879
- Akap8: involved in, IMP PMID:19531803
- Gfi1 (growth factor independent 1 transcription repressor): involved in, IEP PMID:20547752
- Mir381 (microRNA 381): acts upstream of or within, IDA PMID:21247879
- Spon2: acts upstream of or within, IDA (occurs in macrophage) PMID:14691481; IMP (occurs in macrophage) PMID:14691481
- Mir205: acts upstream of or within, IDA PMID:18762567
- Mir210: acts upstream of or within, IDA PMID:21247879
- Cmpk2: acts upstream of or within, IDA PMID:7751651
- Mir181a-2: acts upstream of or within, IDA PMID:18762567
- Tlr4: acts upstream of or within, IDA (occurs in B cell) PMID:10880523; IMP PMID:10880523; IMP PMID:14691481; IDA PMID:24740015 | involved in, IMP PMID:20051628; IMP (occurs in vascular associated smooth muscle cell; occurs in thoracic aorta) PMID:21880694; IDA (occurs in microglial cell) PMID:28096568; TAS (occurs in macrophage) PMID:29435413; 2 more
- Jak2: acts upstream of or within, IDA PMID:21606371
- Ifng: acts upstream of or within, IDA PMID:18791161
- Traf6: acts upstream of or within, ISO PMID:23776175
- Git1: involved in, IMP PMID:32460388
- Defa2: acts upstream of or within, IGI with Defa1 PMID:11248802; IGI with Defa3 PMID:11248802; IGI with Defa6 PMID:11248802
- Cx3cr1: involved in, IGI with UniProtKB:P05067 (occurs in microglial cell) PMID:23499256
- Cd68: involved in, IDA (occurs in microglial cell; part of inflammatory response to antigenic stimulus) PMID:16157452
- Raet1a: acts upstream of or within, IDA (occurs in macrophage) PMID:14764662
- Mrc1 (mannose receptor, C type 1): acts upstream of or within, IDA PMID:22832163
- Mir139: acts upstream of or within, IDA PMID:21247879
- Il1b: involved in, IBA; ISO
- Nfkbib: acts upstream of or within, IDA PMID:20060382 | involved in, IBA
- Bcr: acts upstream of or within, IMP PMID:7889565
- Plscr1: involved in, IEP PMID:17590392
- Mir199a-2: acts upstream of or within, IGI with Mir199a-1 PMID:21247879
- Mir486: acts upstream of or within, IDA PMID:18762567
- Mir293: acts upstream of or within, IDA PMID:18762567
- Mir15a: acts upstream of or within, IDA PMID:18762567
- Mir181c: acts upstream of or within, IDA PMID:18762567; IDA PMID:21247879
- Mir200c: acts upstream of or within, IDA PMID:21247879
- Mir10a: acts upstream of or within, IDA PMID:18762567
- Mir26a-2: acts upstream of or within, IDA PMID:18762567
- Dab2ip: involved in, IDA PMID:19948740; IEA; ISO
- Ctr9: involved in, IDA PMID:17911113
- Defa1: acts upstream of or within, IGI with Defa2 PMID:11248802; IGI with Defa3 PMID:11248802; IGI with Defa6 PMID:11248802
- Mir24-2: acts upstream of or within, IDA PMID:18762567
- Mirlet7a-2: acts upstream of or within, IDA PMID:18762567
- Gch1: involved in, TAS (occurs in macrophage) PMID:24054139
- Mir224 (microRNA 224): acts upstream of or within, IDA PMID:18762567; IDA PMID:21247879 | involved in, IEA
- Mir194-1: acts upstream of or within, IDA PMID:18762567
- Ticam2 (TIR domain containing adaptor molecule 2): involved in, ISS; ISO
- Mir182: acts upstream of or within, IDA PMID:21247879
- Pdcd4: involved in, IMP PMID:19946272
- Epsti1: acts upstream of or within, IDA PMID:29217193
- Tnfsf4: involved in, NAS PMID:21345313; ISS; ISO
- Cxcl5: involved in, IBA; IEA
- Stat1: acts upstream of or within, IMP PMID:21606371
- Mirlet7g: acts upstream of or within, IDA PMID:18762567
- Cdc73: involved in, IDA PMID:17911113
- Gbp5: involved in, IMP PMID:24715728
- Cdk4: acts upstream of or within, IDA PMID:8543804
- Mir217: acts upstream of or within, IDA PMID:18762567
- Ankrd1: involved in, IDA (occurs in metanephric podocyte) PMID:17239933; IEA; ISO
- Mir501: acts upstream of or within, IDA PMID:21247879
- Mir7-2: acts upstream of or within, IGI with Mir7-1 PMID:21247879
- Mir484: acts upstream of or within, IDA PMID:18762567
- Nr1h3: involved in, IDA PMID:21187453; IEA; ISO
- Map2k7: involved in, IMP PMID:9405446
- Mir383: acts upstream of or within, IDA PMID:21247879
- Gbp10: acts upstream of or within, IDA PMID:18025219
- Abl1: acts upstream of or within, IMP (occurs in B cell; occurs in spleen) PMID:8806812
- Myd88 (myeloid differentiation primary response gene 88): involved in, IMP (occurs in cholangiocyte) PMID:17660297; ISO; IEA
- Pde4d: acts upstream of or within, IMP PMID:15585880
- Plscr2: involved in, IEP PMID:17590392
- Cfh: acts upstream of or within, IGI with Cr2 (has input Cr2) PMID:19828624
- Mapk8: acts upstream of or within, ISO PMID:23776175
- Mir27a (microRNA 27a): acts upstream of or within, IDA PMID:18762567
- Mir467d: acts upstream of or within, IDA PMID:21247879
- Ccl2: involved in, IDA PMID:14662900; IEA
- Defa3: acts upstream of or within, IGI with Defa1 PMID:11248802; IGI with Defa2 PMID:11248802; IGI with Defa6 PMID:11248802
- Nlrp3: involved in, IDA PMID:28847925; IEA; ISO
- Tnip3: involved in, IBA; ISO
- Klrk1: acts upstream of or within, IDA PMID:14764662
- Raet1b: acts upstream of or within, IDA (occurs in macrophage) PMID:14764662
- Mir29b-1: acts upstream of or within, IDA PMID:18762567
- Mir146b: acts upstream of or within, IDA PMID:21247879
- Nos2: acts upstream of or within, IDA PMID:18025219; IDA PMID:18791161 | involved in, IEA
- Gbp2: acts upstream of or within, IDA PMID:18025219 | involved in, IMP PMID:24715728
- Mir350: acts upstream of or within, IDA PMID:18762567
- Mir24-1: acts upstream of or within, IDA PMID:18762567
- Havcr2 (hepatitis A virus cellular receptor 2): involved in, IDA PMID:25337993
- Mir199a-1: acts upstream of or within, IGI with Mir199a-2 PMID:21247879
- Cxcl10: acts upstream of or within, ISO PMID:23776175 | involved in, IBA
- Xbp1: involved in, IDA PMID:12612580; ISS; ISO
- Mir146: acts upstream of or within, IDA PMID:18791161; IDA PMID:21247879
- Cd80 (CD80 antigen): acts upstream of or within, IDA PMID:19047410
- Zfp36: involved in, IDA PMID:10330172; IDA PMID:11533235; IMP PMID:22844456; IDA PMID:9703499; 3 more
- Mapk14: acts upstream of or within, ISO PMID:23776175
- Il6: acts upstream of or within, IDA PMID:19047410; IDA PMID:21606371; ISO PMID:23776175 | involved in, IEA
- Ripk2: acts upstream of or within, IMP (occurs in macrophage) PMID:11894097; IMP (occurs in macrophage) PMID:11894098
- Casp1: acts upstream of or within, ISO | involved in, ISO
- Cd36: acts upstream of or within, IMP (occurs in peritoneal macrophage) PMID:16061696
- Mir26b: acts upstream of or within, IDA PMID:18762567
- Mir7-1 (microRNA 7-1): acts upstream of or within, IGI with Mir7-2 PMID:21247879
- Rela: involved in, IEP PMID:20547752; TAS (occurs in macrophage) PMID:29435413; IBA; ISO; 1 more
- Mir409: acts upstream of or within, IDA PMID:21247879
- Mir223: acts upstream of or within, IDA PMID:18762567; IDA PMID:18791161; IDA PMID:21247879
- Lilrb4a: acts upstream of or within, IMP PMID:14557414
- Mir598: acts upstream of or within, IDA PMID:21247879
- Cd180: acts upstream of or within, IMP (occurs in B cell) PMID:10880523 | involved in, IBA; IEA
- Mir30c-1: acts upstream of or within, IDA PMID:18762567
- Nr1h4: involved in, IMP PMID:18972444
- Lbp: acts upstream of or within, ISO | involved in, IMP PMID:24380872; ISS; ISO
- Cd300lb: acts upstream of or within, IMP PMID:22772446
- Irf8: acts upstream of or within, IMP (occurs in peritoneal macrophage) PMID:9348310
- Nfkb1: acts upstream of or within, ISO PMID:23776175 | involved in, IDA (occurs in macrophage) PMID:31786261; ISO; IEA
- Acod1: involved in, IDA PMID:23609450; IDA PMID:23610393; ISO
- Mir184: acts upstream of or within, IDA PMID:21247879
- Aicda: acts upstream of or within, IMP PMID:18762567
- Cr2: acts upstream of or within, IGI with Cfh (has input Cfh) PMID:19828624
- Hadhb: involved in, IDA (occurs in macrophage) PMID:32513690
- Mir147: acts upstream of or within, IDA PMID:21247879
- Sbno2: involved in, IDA PMID:25903009
- Il12a: acts upstream of or within, IDA PMID:19047410
- Mir425: acts upstream of or within, IDA PMID:18762567
- Ticam1: involved in, IMP (occurs in macrophage) PMID:17658277
- Mir155: acts upstream of or within, IDA PMID:18762567; IDA PMID:21247879
- Mir194-2: acts upstream of or within, IDA PMID:18762567
- Nod2: involved in, ISS; ISO
- Abca1: involved in, IDA PMID:19752193
- Gstp1: involved in, IDA PMID:16023107
- Mir26a-1: acts upstream of or within, IDA PMID:18762567
- Rara: involved in, IDA PMID:19752193
- Mir342: acts upstream of or within, IDA PMID:18762567; IDA PMID:21247879 | involved in, IEA
- Mir29a: acts upstream of or within, IDA PMID:18762567
- Plscr3: involved in, IEP PMID:17590392
- Slc12a2: involved in, IDA (occurs in macrophage) PMID:31786261
- Mir431: acts upstream of or within, IDA PMID:21247879 | involved in, IEA
- Cd14: acts upstream of or within, ISO | involved in, IMP PMID:24380872; IMP PMID:8612135; IBA; IEA; 1 more
- Paf1: involved in, IDA PMID:17911113
- Mir16-2 (microRNA 16-2): acts upstream of or within, IDA PMID:18762567
- Mmp8: involved in, IMP (occurs in microglial cell) PMID:25049354; ISO
- Mir500: acts upstream of or within, IDA PMID:21247879
- Mir98: acts upstream of or within, IDA PMID:21609717
- Mir29b-2: acts upstream of or within, IDA PMID:18762567
- Mir30d: acts upstream of or within, IDA PMID:18762567
- Tnfrsf1a: involved in, IMP (occurs in brain) PMID:17884256
- Mir142: acts upstream of or within, IDA PMID:21536037
- Stap1 (signal transducing adaptor family member 1): involved in, IDA PMID:19100238
- Shpk: involved in, IDA PMID:22682222; IBA; IEA; ISO
- Hmgb1 (high mobility group box 1): involved in, IDA (occurs in microglial cell) PMID:28096568
- Zc3h12a: involved in, IDA PMID:19322177; IDA PMID:21616078; IDA PMID:26000482; TAS PMID:26255671; 3 more
- Mir150: acts upstream of or within, IDA PMID:18762567; IDA PMID:21247879
- Litaf: acts upstream of or within, IMP PMID:16954198
- Gbp6: acts upstream of or within, IDA PMID:18025219
- Mef2c: involved in, IDA PMID:18955699
- Arid5a: involved in, IMP PMID:27671645
- Gbp2b: involved in, IMP PMID:24715728
- Mir193a: acts upstream of or within, IDA PMID:21247879
- Mir181b-2: acts upstream of or within, IDA PMID:18762567
- Mir345 (microRNA 345): acts upstream of or within, IDA PMID:21247879
- Il10: acts upstream of or within, IDA PMID:19047410; IDA PMID:21609717 | involved in, IEA; ISO

Genes annotated directly: involved in, ISO; IEA (5):
- Cebpb (CCAAT/enhancer binding protein beta)
- Gata1 (GATA binding protein 1)
- Ppard (peroxisome proliferator activator receptor delta)
- Prpf8 (pre-mRNA processing factor 8)
- Tbxa2r (thromboxane A2 receptor)

Genes annotated directly: involved in, IEA (25):
- Adamts13 (ADAM metallopeptidase with thrombospondin type 1 motif 13)
- Ass1 (argininosuccinate synthetase 1)
- Camp (cathelicidin antimicrobial peptide)
- Capn2 (calpain 2)
- Ccr5 (C-C motif chemokine receptor 5)
- Cdk19 (cyclin dependent kinase 19)
- Cebpe (CCAAT/enhancer binding protein epsilon)
- Cxcl2 (C-X-C motif chemokine ligand 2)
- Cxcl3 (C-X-C motif chemokine ligand 3)
- Ednrb (endothelin receptor type B)
- Efnb2 (ephrin B2)
- Ephb2 (Eph receptor B2)
- Ghsr (growth hormone secretagogue receptor)
- Hmgb2 (high mobility group box 2)
- Hmgcs2 (3-hydroxy-3-methylglutaryl-Coenzyme A synthase 2)
- Hsp90aa1 (heat shock protein 90, alpha (cytosolic), class A member 1)
- Kmo (kynurenine 3-monooxygenase)
- Lcn2 (lipocalin 2)
- Oprk1 (opioid receptor, kappa 1)
- Sgms1 (sphingomyelin synthase 1)
- Slc7a5 (solute carrier family 7 (cationic amino acid transporter, y+ system), member 5)
- Star (steroidogenic acute regulatory protein)
- Tlr9 (toll-like receptor 9)
- Tspo (translocator protein)
- Wnt5a (WNT family member 5A)

Genes annotated directly: involved in, ISS; IEA; ISO (8):
- Cactin (cactin, spliceosome C complex subunit)
- Chmp5 (charged multivesicular body protein 5)
- Ldoc1 (regulator of NFKB signaling)
- Nfkbil1 (nuclear factor of kappa light polypeptide gene enhancer in B cells inhibitor like 1)
- Plaa (phospholipase A2, activating protein)
- Tnfaip3 (tumor necrosis factor, alpha-induced protein 3)
- Trim41 (tripartite motif-containing 41)
- Vim (vimentin)

Genes annotated directly: involved in, ISO (14):
Adam9 B2m Bpi Cd200 Esr2 Fcgr4 Igtp Irgm1 Irgm2 Map2k3 Nucleolin Nuggc Ogt Serpine1

Genes annotated directly: involved in, IBA (14):
Ccl27a, Ccl28, Cxcl13, Cxcl15, Cxcl9, Il18, Il1a, Il1f10, Il36a, Il36b, Il36g, Il36rn, Pf4, Tnip1

Genes annotated directly: involved in, IEA; ISO (9):
- Ppm1e (protein phosphatase 1E (PP2C domain containing))
- Nr1d1 (nuclear receptor subfamily 1, group D, member 1)
- Casp7 (caspase 7)
- Pycard (PYD and CARD domain containing)
- Rhoa (ras homolog family member A)
- Ctsg (cathepsin G)
- Selenos (selenoprotein S)
- Axl (AXL receptor tyrosine kinase)
- Tnfrsf1b (tumor necrosis factor receptor superfamily, member 1b)

Further genes annotated to more specific terms (27):
- Akt1 (Akt serine/threonine kinase 1)
- Cd6 (CD6 antigen)
- Gsk3a (glycogen synthase kinase 3 alpha)
- Gsk3b (glycogen synthase kinase 3 beta)
- Irak1 (interleukin-1 receptor-associated kinase 1)
- Irak2 (interleukin-1 receptor-associated kinase 2)
- Irak3 (interleukin-1 receptor-associated kinase 3)
- Irak4 (interleukin-1 receptor-associated kinase 4)
- Lyn (Lyn proto-oncogene, Src family tyrosine kinase)
- Mapk1 (mitogen-activated protein kinase 1)
- Mapk3 (mitogen-activated protein kinase 3)
- Mtdh (metadherin)
- Nfkbia (nuclear factor of kappa light polypeptide gene enhancer in B cells inhibitor, alpha)
- Nos3 (nitric oxide synthase 3, endothelial cell)
- Nr2c2 (nuclear receptor subfamily 2, group C, member 2)
- Plcg2 (phospholipase C, gamma 2)
- Prkce (protein kinase C, epsilon)
- Ptafr (platelet-activating factor receptor)
- Ptpn22 (protein tyrosine phosphatase, non-receptor type 22 (lymphoid))
- Pxn (paxillin)
- Scarb1 (scavenger receptor class B, member 1)
- Spi1 (Spi-1 proto-oncogene)
- Tifab (TRAF-interacting protein with forkhead-associated domain, family member B)
- Tlr1 (toll-like receptor 1)
- Tlr2 (toll-like receptor 2)
- Tlr6 (toll-like receptor 6)
- Trem2 (triggering receptor expressed on myeloid cells 2)

GO term: cellular response to lipopolysaccharide
Any process that results in a change in state or activity of a cell (in terms of movement, secretion, enzyme production, gene expression, etc.) as a result of a lipopolysaccharide stimulus; lipopolysaccharide is a major component of the cell wall of gram-negative bacteria.
Identifier: GO:0071222
Synonyms: cellular response to LPS
Parent terms: is a response to lipopolysaccharide; is a cellular response to molecule of bacterial origin; is a cellular response to lipid; is a cellular response to oxygen-containing compound
Child terms with annotated genes: lipopolysaccharide-mediated signaling pathway (47); tolerance induction to lipopolysaccharide (2)
